Organism: Homo sapiens
Source: Enrichr library Azimuth 2023
Set type: marker genes of a cell type
Resource: https://azimuth.hubmapconsortium.org/

Genes (9):
PRKG1, ZFHX3, RCAN2, NTRK3, ACTA2, CARMN, KCNAB1, ITGA8, TAGLN

Set: Heart-L1-Smooth Muscle
